# MATN1

Organism: Homo sapiens
Source: Harmonizome dataset Pathway Commons Protein-Protein Interactions
Set type: interacting protein
Association: protein-protein associations from low-throughput or high-throughput protein-protein interaction data
Measurement: association by data aggregation

matrilin 1, cartilage matrix protein. This gene encodes a member of von Willebrand factor A domain containing protein family. This family of proteins are thought to be involved in the formation of filamentous networks in the extracellular matrices of various tissues. Mutations of this gene have been associated with variety of inherited chondrodysplasias. [provided by RefSeq, Jul 2008] (NCBI Entrez Gene Database, 4146)

Genes (6):
MATN3, MATN2, NRF1, COL2A1, MATN4, ITGA1

Link: http://www.ncbi.nlm.nih.gov/gene/4146
